Organism: Mus musculus
Source: Enrichr library KOMP2 Mouse Phenotypes 2022
Set type: genes associated with a phenotype
Resource: https://www.mousephenotype.org/

Genes (13):
- Cblif (cobalamin binding intrinsic factor)
- Wdr37 (WD repeat domain 37)
- Gys2 (glycogen synthase 2)
- Itch (itchy, E3 ubiquitin protein ligase)
- Adam17 (a disintegrin and metallopeptidase domain 17)
- Slc16a2 (solute carrier family 16 (monocarboxylic acid transporters), member 2)
- Gfm1 (G elongation factor, mitochondrial 1)
- Vangl1 (VANGL planar cell polarity 1)
- Fbxo7 (F-box protein 7)
- Snap29 (synaptosomal-associated protein 29)
- Sar1b (secretion associated Ras related GTPase 1B)
- Ldha (lactate dehydrogenase A)
- Cdk5rap2 (CDK5 regulatory subunit associated protein 2)

Gene list: Extramedullary Hemopoiesis (MPATH:595)
